duplicated tail
Xenopus laevis, Xenbase phenotype annotations

Any abnormal duplication of the tail.

Identifier: XPO:0115820
Synonyms: abnormal duplication of tail; abnormally duplicated tail

Genes whose perturbation gives this phenotype (4):
- mab21l3.S (mab-21-like 3 S homeolog): mRNA injection PMID:22609272
- raf1.S (Raf-1 proto-oncogene, serine/threonine kinase S homeolog): mRNA injection PMID:37066513
- hras.L (HRas proto-oncogene, GTPase L homeolog): mRNA injection PMID:11784023
- raf1.L (Raf-1 proto-oncogene, serine/threonine kinase L homeolog): mRNA injection PMID:37066513
